Relations of Homo sapiens SERPINE2 in MSigDB transcription factor motif sets, through Pathway Commons

SERPINE2 has its expression controlled by ATF2; NFIL3; TCF3.